Organism: Mus musculus
Source: miEAA, miRTarBase mature

microRNAs (6):
mmu-miR-677-5p, mmu-miR-378b, mmu-miR-463-3p, mmu-miR-1a-3p, mmu-miR-151-3p, mmu-miR-206-3p

microRNA set: Mup12
